wwp1
Homo sapiens, Harmonizome dataset GeneRIF Biological Term Annotations

Set type: biological term
Association: gene-biological term associations from literature-supported statements describing functions of genes
Measurement: association by literature curation

Genes (18):
- ARRDC1 (arrestin domain containing 1)
- CASP3 (caspase 3)
- CDKN1B (cyclin dependent kinase inhibitor 1B)
- EGFR (epidermal growth factor receptor)
- ERBB2 (erb-b2 receptor tyrosine kinase 2)
- ERBB4 (erb-b2 receptor tyrosine kinase 4)
- EZR (ezrin)
- ITCH (itchy E3 ubiquitin protein ligase)
- KLF5 (KLF transcription factor 5)
- NOTCH1 (notch receptor 1)
- PRKAA2 (protein kinase AMP-activated catalytic subunit alpha 2)
- RNF11 (ring finger protein 11)
- RTN4 (reticulon 4)
- SMAD7 (SMAD family member 7)
- TNFSF10 (TNF superfamily member 10)
- TP53 (tumor protein p53)
- TP63 (tumor protein p63)
- WWP1 (WW domain containing E3 ubiquitin protein ligase 1)
